microRNA: hsa-miR-5701
Species: Homo sapiens
Database: DIANA-TarBase v9

Targets supported by HITS-CLIP (52):
- USP25 (ubiquitin specific peptidase 25)
- ENSG00000285854
- SMAD6 (SMAD family member 6)
- TRA2B (transformer 2 beta homolog)
- GPATCH2 (G-patch domain containing 2)
- FBXO38 (F-box protein 38)
- EFEMP1 (EGF-like fibulin extracellular matrix protein 1)
- TRMT10B (tRNA methyltransferase 10B)
- IGF1R (insulin like growth factor 1 receptor)
- THBS1 (thrombospondin 1)
- ATP6V1A (ATPase H+ transporting V1 subunit A)
- BTAF1 (B-TFIID TATA-box binding protein associated factor 1)
- XRN2 (5'-3' exoribonuclease 2)
- EED (embryonic ectoderm development)
- METAP2 (methionyl aminopeptidase 2)
- QSER1 (glutamine and serine rich 1)
- SRP54 (signal recognition particle 54)
- TXN (thioredoxin)
- ENSG00000285982
- PPA1 (inorganic pyrophosphatase 1)
- SLC71A1 (solute carrier family 71 member 1)
- ARHGAP42 (Rho GTPase activating protein 42)
- DUS4L-BCAP29 (DUS4L-BCAP29 readthrough)
- ADSS2 (adenylosuccinate synthase 2)
- MME (membrane metalloendopeptidase)
- SPECC1L-ADORA2A (SPECC1L-ADORA2A readthrough (NMD candidate))
- PDIA3 (protein disulfide isomerase family A member 3)
- SOS1 (SOS Ras/Rac guanine nucleotide exchange factor 1)
- USP38 (ubiquitin specific peptidase 38)
- SUPT16H (SPT16 homolog, facilitates chromatin remodeling subunit)
- FLNB (filamin B)
- TMPO (thymopoietin)
- SLK (STE20 like kinase)
- IDI1 (isopentenyl-diphosphate delta isomerase 1)
- H4C16 (H4 histone 16)
- ACTR1A (actin related protein 1A)
- SEC23A (SEC23 homolog A, COPII component)
- DUS4L (dihydrouridine synthase 4 like)
- NRP1 (neuropilin 1)
- H2AC8 (H2A clustered histone 8)
- ANO6 (anoctamin 6)
- ZBED6 (zinc finger BED-type containing 6)
- CLASP1 (cytoplasmic linker associated protein 1)
- LMAN1 (lectin, mannose binding 1)
- ENSG00000283761
- SPECC1L (sperm antigen with calponin homology and coiled-coil domains 1 like)
- CRKL (CRK like proto-oncogene, adaptor protein)
- PPME1 (protein phosphatase methylesterase 1)
- TBCEL (tubulin folding cofactor E like)
- MAPK9 (mitogen-activated protein kinase 9)
- RAI14 (retinoic acid induced 14)
- BRINP3 (BMP/retinoic acid inducible neural specific 3)

Targets supported by HITS-CLIP, PAR-CLIP (1):
- WNK1 (WNK lysine deficient protein kinase 1)

Targets supported by PAR-CLIP (13):
TOMM5, TMEFF2, SRP19, CTBP1, FAT3, GTPBP2, MYLIP, DOLK, FNIP1, STARD9, FOXA1, ZMYM1, YPEL2
